Factor: HDGF (heparin binding growth factor)
Species: Homo sapiens
Database: ChIP-Atlas target genes
Method: ChIP-seq peaks within 1 kb of the transcription start site, averaged over public experiments; at most 1,000 genes are listed

Genes ranked by mean peak score (1000):
SPATC1L, FHIP1B, ARFGEF2, CDC50A, HDGFL2, KLHL26, FIZ1, EEPD1, ZSCAN22, DACT3, MAP3K3, ADAMTS10, RELL1, SPOP, TMEM52, TRAPPC9, FBXL12, FBRS, BRD3OS, ZNF524, CDK5RAP3, TMEM248, BSDC1, GUK1, ATP5MC1,
RSPH1, NUP155, TPCN1, DRC10, BCAS3, HACL1, BTD, YWHAB, TOMM40, PITRM1, E4F1, ATF2, SUCO, ACAA1, PLTP, USP32, EEF2KMT, PNPLA8, SYNGR4, TM2D2, ADAM9, RAB5B, ACTL6A, NUP214, IQUB,
SDHB, RSU1, PDIA4, SH2D3C, P2RX6, FAM86B1, DCLRE1B, AP4B1, PGAP2, PWWP2A, EIF4B, PHF19, KIFC1, DIABLO, AGFG2, SH2D3A, PTPN4, DNAJB1, DOP1B, ZBTB3, TECR, ITSN1, CRYZL1, RAB5A, EFHB,
ZNF862, METTL13, AP3M1, ADK, CYLD, TMED1, RALY, MAPK7, B9D1, VMAC, NDUFA11, ALDOC, NDUFS5, BPHL, POLD1, CERS5, VPS26C, ATP8B3, SAMTOR, ATXN7L2, CNOT3, TRIM37, MBD4, KPNB1, IFT122,
ADCK5, SPTBN4, BLVRB, C2CD2, WDFY2, ASMTL, ISOC2, SNRPD2, QPCTL, ZNF574, AP2A1, LOC101927572, ALKBH6, NPM1, RAB3A, NAA80, HYAL3, FNDC11, CDC25C, TFB1M, ABHD2, TOP1, SEPTIN5, RGPD2, RGPD1,
BRD7, INTS9, HMBOX1, UBE2I, PKD1, NBPF1, RRM2B, LAMTOR4, ERFL, DHDDS, IFNAR1, CACTIN, DDX41, NRSN2, DKKL1, CLCN3, PPIL2, MSRB2, MAP4, CDK13, ZC3H4, ZNF286A, SLC2A8, ZNF56P, RPS6KA5,
DGLUCY, AFG3L2, ZBTB37, FAM86B2, TCAF2, ESPNL, ARSA, FBXO27, TAOK2, C16orf46, TMEM59, RNF43, TSEN34, TIPRL, MBOAT7, MEA1, KLHDC3, TESK1, SERPINI1, PDCD10, LZTR1, CDV3, ZFYVE1, PARS2, RAB43,
WDR59, CIC, TBC1D10B, MYL11, TMEM87B, MTMR4, DNAJC21, CCDC146, GPR137, GOLGA5, RPS6KA2, OARD1, NFYA, HMGCR, CKS2, RRP9, PARP3, FAM185A, CCDC71L, LENG9, REEP6, PCSK4, CCNDBP1, FOXN2, SF3B5,
WDR19, SESN3, CYCS, TYK2, SIVA1, CEP192, TXLNG, MXD1, CNNM2, LRCH4, HIBCH, GTF2H4, FBXO24, TMED4, TMEM98, CCDC174, CEP350, LIN52, ALDH6A1, PHKG2, LINS1, ASB7, BORCS7, CZIB, PPP1R11,
OSCAR, NDUFA3, SPG11, UBE2Q1, AHCYL2, LTA4H, YTHDF3, CATSPERG, GP1BB, CYTH2, AHCYL1, ZNF383, SLC24A1, RTL10, INTS14, GNB1L, DHODH, ZCCHC24, KDM4A, TBC1D23, ELL, PRSS8, INPP5F, PRKAR1A, VPS26A,
NEURL4, TRAPPC6A, BLOC1S3, SH2B1, SETDB2, CAB39L, MTRNR2L2, YPEL5, SRGAP2, FAM76A, RUMY1, RIMOC1, RGL1, KCTD9, CDCA2, ARPC5, PKN2, SLC30A5, ECE1, RAB10, SAR1A, POLR2J3, YJU2B, ADARB1, SZT2,
MED8, HMGCS1, MTRNR2L8, ADAR, RTN4, OTUD6B, NFATC2IP, GAGE2C, GAGE2B, GAGE2A, EPS8L1, SETD1A, GNB2, CC2D1B, DMAC2, DELE1, PIK3R3, PA2G4, TCAIM, CIPC, GORAB, TMUB2, GOLGA7, BABAM1, PRAME,
ECI1, TXNL4A, THAP7, RBFA, CTNNBIP1, CDC73, RRAS, SOCS5, TSGA10, C2orf15, ZSCAN25, ETFDH, C4orf46, ZNF74, RMND1, DCPH1, ZNF280A, ZNF768, RBMXL1, MPV17L2, KYAT3, PCBP2, LOC114841035, FKBP2, PHB1,
COQ10B, ERCC4, UTP6, TIMM17A, EVI5L, CRY2, PSMC4, NDUFB2, SIKE1, RBSN, ZNF687, RAB4B, TSC22D4, PPP2R1A, NUFIP2, HK1, TRIM44, PTER, SHBG, FXR2, SWSAP1, PSD4, TBXA2R, STAT2, TIMM44,
SPTLC2, L3MBTL1, PABPN1, CCDC116, CALCOCO1, ZNF260, TTF2, ZNF57, TMBIM6, ALAD, STAT6, VWA7, GPSM3, PXMP4, CARM1, C14orf119, ACIN1, ZZEF1, POMT2, GSTZ1, CYB5D2, PI4K2A, MTFR1L, DTX4, EIF3D,
ERICH6, MRPL55, LRIG2, ACYP2, FAM219A, DNAI1, GADD45A, MRPS9, ZNF484, CUTA, DNAJC27, SEMA4D, INTS4, SARS2, PRCP, MRPS12, DDIAS, MATCAP1, PANK3, SRP9, MSTO1, TRIP4, GOLPH3L, VCPIP1, TUFM,
C8orf44-SGK3, SS18L2, PAF1, NAGA, GRHPR, OS9, MOSPD3, SKAP2, PRKRA, PJVK, INPP5B, CCDC167, TUBG1, RETREG3, CACUL1, RABIF, ZNF565, ZNF146, STXBP3, PRCD, EPRS1, SPTY2D1, MICOS10-NBL1, MICOS10, STYX,
NDUFA6, MRTFA, GIMAP6, IL2RB, TRMT1L, SWT1, GOSR1, TCTN3, SARNP, ORMDL2, SFR1, KIN, ATP5F1C, MAPK1, FBXL19, SACM1L, NADK, HOMEZ, NRL, DCAF11, NDUFV3, MRPL45, RUVBL2, GYS1, COQ8A,
CDC5L, MKNK1, SLC35B4, SND1, DMPK, HDAC11, SETD3, CCNK, ATP6V1F, ST20-MTHFS, PSRC1, OSBP, CDK4, SNUPN, ASF1B, ESR2, C19orf81, OPA3, HSD17B12, PPM1D, SP1, RPRD1A, STX5, CCAR1, LIAT1,
ZNRF2, TCP1, MRPL18, KLK8, IFT172, PRRC2B, POT1, NOL6, SPRING1, RNFT2, PTK6, MAN2C1, TMEM39B, TDRKH, RIC8B, PIP4P1, ORC4, MBD5, HMGB1, SKIC2, PAAF1, NUDT16, NELFE, COA4, ZNG1E,
UBE2Z, ZCCHC17, SNRNP40, DCBLD2, SDR39U1, CLTA, ARF4, UVSSA, DNM1L, ADAM10, ZNF627, CUL7, TMEM53, BRPF1, ARMH1, ABCB10, IPO13, HMG20B, CYRIB, THOC3, PSMA5, LAPTM4A, ATP2B1, NDUFV1, MAN1B1,
USP35, NEU1, KCTD21, HSPA1B, CEP85, BBS9, USP36, PRMT2, HEMK2, KMT5C, GOLGB1, ZNF546, EMSY, TPK1, NPAT, ATM, MTRNR2L9, PDE1B, MFN2, POLR3B, ZNF583, RFC2, DHTKD1, ATG7, MFSD8,
GRPEL1, ABHD18, NFU1, DYNLT2B, PRPF40A, ARPP19, ARL6IP6, RUMY3, FAM168A, BCL10, SPHK2, MIGA2, RTN2, MSL2, MRPS18B, GLIPR1L2, ETS2, HSPA13, HSCB, CHEK2, ZSWIM9, LIG1, TUBE1, FAM229B, NME2,
AKTIP, ERAP1, CACNB3, ZNF564, GINS4, ZNF513, EIF4G2, SRGAP2C, OSBPL2, LTN1, HACL2, RUMY2, EFEMP2, SWI5, PDCL3, GOLGA2, GPD1L, ZFYVE19, SF3B2, DNAJC17, STAT3, ZNF773, SLC25A19, GPX4, DRG1,
TIPARP, KPNA4, FBXW4, ANO10, XPC, LSM3, CA11, USP8, SECISBP2L, GCA, CNDP2, TMEM218, RSPH4A, NCOA2, VTA1, NMBR, NHP2, ATXN2L, TMED7-TICAM2, TMED7, MRPL24, MST1, COPS4, USPL1, POLD2,
ZHX1-C8orf76, ZHX1, SCARB1, ZNHIT6, ATP5MC2, TRNAU1AP, NCOA6, SPRY3, RBM6, KAT6B, FBXL13, ARMC10, WARS2, PCGF3, CBLL1, RABGAP1L, ENSA, CARNMT1, ACTR3, ZNF83, SERF2, ULK4, PIN1, NDUFA2, IK,
NUDC, EIF2S1, ADISSP, ATP6V1D, RC3H2, DLAT, SYNCRIP, RHEX, HDAC6, C22orf39, SDHAF1, PKD2L2, OVCA2, TCAF1, TFG, SPACA6, FER, ZNF529, MZT1, BORA, SPAG7, SHISA5, ADGRG1, P4HB, MKS1,
ABCF1, FITM2, DUS3L, TIGD4, SCOC, MMACHC, CCDC163, ARFIP1, TUBD1, RPS6KB1, CLDN7, SEC11A, STX12, PCF11, MZF1, IP6K2, EIF2B3, ZNF436, NOL11, ZNF497, TOGARAM1, KLHL28, ZNF180, CAP1, ARNT,
RINL, XPO1, LEMD2, TTC13, TLE4, TAMM41, FKBP5, MMADHC, ZSCAN32, ZNF174, ALKBH7, ZNF451, SMIM5, ABCF2, SNRPE, PLA2G6, DOLPP1, RELT, GATAD2A, EXO1, DYRK1B, CAMLG, ABCF3, TTLL5, SDCCAG8,
RBM4B, ERG28, CEP170, ARL17B, ARL17A, ZNF408, FLYWCH2, ELMOD2, ARHGAP1, ABT1, TEF, DLD, TMEM208, FBXL9P, GSK3B, ABCC10, ZNF358, SNX8, RPA2, MAGI3, LSM2, SRGAP2B, RUMY4, CCDC187, SSBP1,
ARL14EP, MEGF8, ZBTB9, TOR1AIP1, MTHFR, CCDC12, B3GAT3, NCAPG, NBEAL1, TEDC2, SNX32, RALGAPA2, CSDE1, BRAP, ACAD10, MNMIP1, SERINC4, HYPK, EBI3, SYS1, ZC3H10, UNC13D, SLC15A3, TADA1, ZNF335,
TAB1, SSBP2, PLD3, C19orf47, B3GNT8, WIPI2, UBAP2L, TESK2, WHR1, DXO, LTAP1, USP37, UBR2, SCAF11, GID4, CNOT9, CEP68, ATPAF2, SMAP2, APEH, TXLNB, SNX3, CATSPERE, ARPC3, ZNF48,
ZNF432, YIPF5, SLC25A28, MRPL54, LOC100421372, KCTD16, HSPA14, FAR1, CNTROB, CDNF, ZNF566, MTFR1, PTOV1, RAB30, ARAP1, TTC1, RAB5IF, MLH1, EPM2AIP1, ZCWPW2, TPR, SRRM1, SP4, ODR4, MSRB1,
AZI2, ZSCAN20, WBP1L, KPNA5, FAM76B, CEP57, C5orf15, TMEM18, PTBP1, RPAP2, IBA57, GLMN, CCNT1, P4HA1, MAK, TSACC, LYSMD3, CD300A, CCT3, TTC39A, SRCAP, SFT2D3, PITPNM1, LOC730183, LEKR1,
FNIP1, SETD5, MRPL38, FYN, BCLAF1, SLX1B, SLX1A, BOLA2B, LOC100289561, XRRA1, SPCS2, SCAMP3, THRAP3, RLF, NEMP1, PPAT, PAIP2, PAICS, MUC1, LUC7L2, CCNB1, ZNF473, VRK3, OMA1, HLCS,
EFCAB13, DAB1, ZNG1B, USP1, LRRIQ3, LENG8, FPGT-TNNI3K, FPGT, RABL3, GTF2E1, ZNF8, COPS7A, SLC2A11, EIF1, ALDOA, OGG1, MBD1, HDDC2, ZNG1F, ZNG1C, BAG6, SLC25A42, RNF138, RAD52, GGCT,
CMIP, AFF4, GSTO2, ESYT1, BTN2A2, ELP3, C1orf74, MEAK7, SDF2L1, AK2, TYW1, RNPEP, DBP, SMN2, SMN1, PAIP2B, CDKN3, CCNT2, GPX1, FAM161B, COQ6, SEC22C, RPS15A, OXSR1, NKTR,
COL6A1, ZNF140, ZNF444, S100A13, MLF2, EIF4G3, CHTOP, BRD2, MVD, SELENOK, ATP6V0E2, ARL5A, TNFAIP8, CCDC15, SP8, RABEP2, INVS, FAM234A, ERP44, EIF4EBP2, VANGL1, NDUFB4, G3BP2, WDR48, VPS29,
SCN11A, RAD9B, KBTBD3, ANXA2, AASDHPPT, ESCO1, MIER1, GOSR2, DNAI4, ITGB2, EXPH5, CA5B, PINX1, P3H1, DGKZ, CLCN6, TTBK2, KHSRP, ARHGAP26, SMIM24, SEC31A, PRPF4, PPME1, PIBF1, GTF2IRD2B,
DIS3, CDC26, C2CD3, BBS7, YIF1A, SNX17, SAC3D1, LRRC23, EIF2B4, CASC3, ARID4A, SF3B6, LCN2, FAM228B, ABCD3, SPECC1, HEATR1, EIF5A, CANX, CUL3, ZNF250, LRRC45, JRKL, GPBP1, CENPX
